microRNA set: PIGC
Species: Homo sapiens
Database: miEAA, NPInter mature

microRNAs (34):
hsa-miR-3121-3p, hsa-miR-497-3p, hsa-miR-335-3p, hsa-miR-499a-3p, hsa-miR-338-3p, hsa-miR-1912-3p, hsa-miR-103a-2-5p, hsa-miR-105-3p, hsa-miR-190b-5p, hsa-miR-384, hsa-miR-197-3p, hsa-miR-4310, hsa-miR-744-3p, hsa-miR-1283, hsa-miR-520d-3p, hsa-miR-2355-5p, hsa-miR-380-3p, hsa-miR-452-3p, hsa-miR-1265, hsa-miR-187-3p, hsa-miR-296-3p, hsa-miR-524-3p, hsa-miR-633, hsa-miR-548d-3p, hsa-miR-190a-5p,
hsa-miR-3152-3p, hsa-miR-3120-3p, hsa-miR-583, hsa-miR-576-3p, hsa-miR-184, hsa-miR-107, hsa-miR-561-3p, hsa-miR-600, hsa-miR-4281
